Disease: oculodentodigital dysplasia, autosomal recessive
Species: Homo sapiens
Database: GenCC gene-disease validity submissions
Identifier: MONDO:0009768

Genes (1):
- GJA1 (gap junction protein alpha 1): moderate (autosomal recessive, Ambry Genetics); strong (autosomal recessive, Labcorp Genetics (formerly Invitae)) PMID:282836 PMID:14974090
